EPHB2 (EPH receptor B2)
Homo sapiens, PTMsigDB

Category: kinase substrate sites from in vitro kinase-to-phosphosite screens

Substrates and sites (112):
- SPTBN1 (spectrin beta, non-erythrocytic 1): Y1730; Y777
- CNOT12 (CCR4-NOT transcription complex subunit 12): Y897
- AMPD2 (adenosine monophosphate deaminase 2): Y116
- MAPRE1 (microtubule associated protein RP/EB family member 1): Y268
- ECD (ecdysoneless cell cycle regulator): Y405
- EIF3C (eukaryotic translation initiation factor 3 subunit C): Y148
- CPD (carboxypeptidase D): Y1129
- TXNRD1 (thioredoxin reductase 1): Y277; Y163
- ATIC (5-aminoimidazole-4-carboxamide ribonucleotide formyltransferase/IMP cyclohydrolase): Y289; Y292
- PPP5C (protein phosphatase 5 catalytic subunit): Y119; Y313
- RPL30 (ribosomal protein L30): Y74
- TRIP6 (thyroid hormone receptor interactor 6): Y123
- RPS10 (ribosomal protein S10): Y82
- PSMB5 (proteasome 20S subunit beta 5): Y125
- COPA (coat protein complex I subunit alpha): Y249
- CLASP2 (cytoplasmic linker associated protein 2): Y1022
- RBM4 (RNA binding motif protein 4): Y37
- EPHB1 (EPH receptor B1): Y155; Y161
- PSMC5 (proteasome 26S subunit, ATPase 5): Y113
- DIDO1 (death inducer-obliterator 1): Y1700
- EWSR1 (EWS RNA binding protein 1): Y222
- RRM1 (ribonucleotide reductase catalytic subunit M1): Y232
- DBN1 (drebrin 1): Y163
- TJP1 (tight junction protein 1): Y830
- RNPS1 (RNA binding protein with serine rich domain 1): Y168
- ERP29 (endoplasmic reticulum protein 29): Y64; Y66
- MYH9 (myosin heavy chain 9): Y151
- PDCD6IP (programmed cell death 6 interacting protein): Y319
- NUP62 (nucleoporin 62): Y422
- EIF5A (eukaryotic translation initiation factor 5A): Y69
- ANXA3 (annexin A3): Y15
- PLPBP (pyridoxal phosphate binding protein): Y69
- LRPAP1 (LDL receptor related protein associated protein 1): Y246
- ACTN1 (actinin alpha 1): Y511
- UPF1 (UPF1 RNA helicase and ATPase): Y935
- RBM3 (RNA binding motif protein 3): Y127
- CAND1 (cullin associated and neddylation dissociated 1): Y6
- MYO1E (myosin IE): Y961; Y971
- EMD (emerin): Y94; Y95
- PSMA2 (proteasome 20S subunit alpha 2): Y76
- UFD1 (ubiquitin recognition factor in ER associated degradation 1): Y261
- RPSA (ribosomal protein SA): Y156
- CLTC (clathrin heavy chain): Y1477
- PXN (paxillin): Y88
- GSTP1 (glutathione S-transferase pi 1): Y64
- HNRNPU (heterogeneous nuclear ribonucleoprotein U): Y783
- YRDC (yrdC N6-threonylcarbamoyltransferase domain containing): Y278
- RPS26 (ribosomal protein S26): Y62
- COPB2 (coat protein complex I subunit beta 2): Y765
- RPL4 (ribosomal protein L4): Y264
- EIF3L (eukaryotic translation initiation factor 3 subunit L): Y36
- P0DN76: Y4
- CTNND1 (catenin delta 1): Y257; Y865
- CAP1 (cyclase associated actin cytoskeleton regulatory protein 1): Y43
- GYG1 (glycogenin 1): Y315
- PGAM1 (phosphoglycerate mutase 1): Y92
- DNAJA2 (DnaJ heat shock protein family (Hsp40) member A2): Y54
- H1-4 (H1.4 linker histone, cluster member): Y71
- ANP32A (acidic nuclear phosphoprotein 32 family member A): Y148
- KRI1 (KRI1 homolog): Y227
- PDP1 (pyruvate dehydrogenase phosphatase catalytic subunit 1): Y381
- PLRG1 (pleiotropic regulator 1): Y52
- SF3A3 (splicing factor 3a subunit 3): Y479
- MSN (moesin): Y116
- EIF4A3 (eukaryotic translation initiation factor 4A3): Y155
- DYNC1LI1 (dynein cytoplasmic 1 light intermediate chain 1): Y197
- EDC3 (enhancer of mRNA decapping 3): Y225
- PCYOX1 (prenylcysteine oxidase 1): Y421
- WARS1 (tryptophanyl-tRNA synthetase 1): Y316
- ARHGEF10 (Rho guanine nucleotide exchange factor 10): Y1244
- POLR2B (RNA polymerase II subunit B): Y845
- DPYSL2 (dihydropyrimidinase like 2): Y499
- BLMH (bleomycin hydrolase): Y284; Y288
- SPART (spartin): Y628
- CAPZB (capping actin protein of muscle Z-line subunit beta): Y232
- RNF113A (ring finger protein 113A): Y249
- NOP58 (NOP58 ribonucleoprotein): Y428
- HNRNPH1 (heterogeneous nuclear ribonucleoprotein H1): Y276
- STAT3 (signal transducer and activator of transcription 3): Y705
- PGRMC2 (progesterone receptor membrane component 2): Y210
- H2BC21 (H2B clustered histone 21): Y38
- ADA (adenosine deaminase): Y249
- STIP1 (stress induced phosphoprotein 1): Y95
- CDC5L (cell division cycle 5 like): Y511
- LRRFIP1 (LRR binding FLII interacting protein 1): Y541
- DDR2 (discoidin domain receptor tyrosine kinase 2): Y481
- NSFL1C (NSFL1 cofactor): Y95
- RPL7 (ribosomal protein L7): Y139
- RPS16 (ribosomal protein S16): Y82
- AIP (AHR interacting HSP90 co-chaperone): Y203
- RPL27 (ribosomal protein L27): Y49
- SHMT2 (serine hydroxymethyltransferase 2): Y207
- GARS1 (glycyl-tRNA synthetase 1): Y453
- NOTCH2 (notch receptor 2): Y2470
- EPHB2 (EPH receptor B2): Y780; Y602
- MATR3 (matrin 3): Y773
- SND1 (staphylococcal nuclease and tudor domain containing 1): Y908
- RPL23A (ribosomal protein L23a): Y74
- FLNA (filamin A): Y1308
- ACO2 (aconitase 2): Y42; Y45
- PPIP5K1 (diphosphoinositol pentakisphosphate kinase 1): Y267
- ATP5F1B (ATP synthase F1 subunit beta): Y418
- RPS12 (ribosomal protein S12): Y61
- EIF2S1 (eukaryotic translation initiation factor 2 subunit alpha): Y150
- PALLD (palladin, cytoskeletal associated protein): Y1348
- CSTF1 (cleavage stimulation factor subunit 1): Y67
- PPFIBP1 (PPFIB scaffold protein 1): Y798
- SMC3 (structural maintenance of chromosomes 3): Y228
- PRKCD (protein kinase C delta): Y630
- RAB1B (RAB1B, member RAS oncogene family): Y5
- ESYT1 (extended synaptotagmin 1): Y822
- ACP1 (acid phosphatase 1): Y143
